Organism: Candida albicans SC5314
Source: Gene Ontology annotations
Aspect: molecular function
Evidence codes: IBA biological aspect of ancestor; IDA direct assay; ISS sequence or structural similarity

Genes annotated directly (3):
- CAALFM_C603800CA (uncharacterized protein): enables, IBA
- CAALFM_C105010CA: enables, IBA
- HGT4 (glucose sensor): enables, IDA PMID:17030998; ISS PMID:17030998

Further genes annotated to more specific terms (6):
- PEP1
- MSB2 (Msb2p)
- WSC1 (Wsc1p)
- STE2
- GPR1 (Gpr1p)
- STE3 (Ste3p)

GO term: signaling receptor activity
Receiving a signal and transmitting it in the cell to initiate a change in cell activity. A signal is a physical entity or change in state that is used to transfer information in order to trigger a response.
Identifier: GO:0038023
Synonyms: receptor activity involved in signal transduction; signalling receptor activity
Parent terms: is a molecular transducer activity
Child terms with annotated genes: peptide receptor activity (2); transmembrane signaling receptor activity (6)
